Organism: Sus scrofa
Source: Gene Ontology annotations
Aspect: biological process
Evidence codes: IBA biological aspect of ancestor; IEA electronic annotation; ISS sequence or structural similarity

Genes annotated directly (7):
- PTH1R (parathyroid hormone 1 receptor): involved in, ISS
- CLDN16 (claudin 16): involved in, IEA
- KCNQ1 (potassium voltage-gated channel subfamily Q member 1): involved in, ISS; IEA
- PRKACA (protein kinase cAMP-activated catalytic subunit alpha): involved in, IBA
- TRPV5 (transient receptor potential cation channel subfamily V member 5): involved in, IBA; IEA
- GNAS (GNAS complex locus): involved in, IBA
- PTH (parathyroid hormone): involved in, IBA; IEA

Further genes annotated to more specific terms (13):
- AMN (amnion associated transmembrane protein)
- AVPR2 (vasopressin receptor 2)
- EDN1 (endothelin 1)
- EDNRA (endothelin receptor type A)
- EDNRB (endothelin receptor type B)
- HAS2 (hyaluronan synthase 2)
- LOC102159834 (sodium/glucose cotransporter 1)
- SLC12A3 (solute carrier family 12 member 3)
- SLC5A1 (solute carrier family 5 member 1)
- SLC5A2 (solute carrier family 5 member 2)
- SLC5A4 (solute carrier family 5 member 4)
- WNK3 (WNK lysine deficient protein kinase 3)
- WNK4 (WNK lysine deficient protein kinase 4)

GO term: renal absorption
A renal system process in which water, ions, glucose and proteins are taken up from the collecting ducts, glomerulus and proximal and distal loops of the nephron. In non-mammalian species, absorption may occur in related structures (e.g. protein absorption is observed in nephrocytes in Drosophila, see PMID:23264686).
Identifier: GO:0070293
Synonyms: nephron absorption; renal reabsorption
Parent terms: is a renal system process
Child terms with annotated genes: renal D-glucose absorption (4); renal sodium ion absorption (7); renal water absorption (2); renal protein absorption (2)
